Set: Citrulline transport defect
Species: Homo sapiens
Database: Enrichr library Rare Diseases AutoRIF ARCHS4 Predictions
Set type: genes associated with a disease
Resource: https://amp.pharm.mssm.edu/geneshot/

Genes (200):
A1CF, AADAC, ABCG2, ABCG8, ACE, ACE2, ACOX1, ACSL5, ACY1, ADAMDEC1, ADGRG7, ADH1C, AKR7A3, ALDOB, ALPI, AMN, ANPEP, AOC1, APOA4, APOBEC1, APOC3, ARHGEF16, ASS1, B3GALT5, BAIAP2L2,
BTNL3, BTNL8, C11orf86, C17orf78, C1orf115, CAPN5, CCDC68, CCL15-CCL14, CCL25, CDH17, CDHR2, CDHR5, CDX1, CDX2, CES2, CGN, CHP2, CLCA1, CLDN15, CLDN7, CLRN3, CMBL, CPO, CREB3L3, CUBN,
CYP2C18, CYP2J2, CYP4F12, CYP4F2, DEFA5, DEFA6, DGAT1, DHRS11, DMBT1, DPEP1, DPP4, ENPEP, ENPP7, ENTPD5, ENTPD8, EPB41L4B, EPCAM, EPHX2, EPS8L3, ERICH4, ESRRA, FABP1, FABP2, FABP6, FAM3B,
FCGBP, FMO5, FUT3, G6PC1, GBA3, GDA, GLYCTK, GNA11, GPA33, GSTA1, GUCA2A, GUCA2B, GUCY2C, HEPH, HHLA2, HKDC1, HNF4A, HNF4G, HSD11B2, HSD17B11, IL22RA1, INAVA, ISX, ITLN2, KCNJ13,
KHK, KRT20, LGALS4, LRRC19, LRRC66, MALL, MALRD1, MAOA, MEP1A, MEP1B, MGAM, MGAM2, MGAT4B, MISP, MOGAT2, MS4A10, MTARC2, MTMR11, MTTP, MUC13, MUC17, MUC3A, MYO1A, MYO1D, MYO7B,
NAALADL1, NAT2, NHERF4, NLRP6, NR1H4, NR1I2, OAT, OLFM4, OTC, PBLD, PCK1, PCK2, PEPD, PHGR1, PLA2G12B, PLA2G2A, PLB1, PLCB3, PLEKHG6, PLS1, PPP1R14D, PRAP1, PRR15L, PRSS8, PTPRH,
RAB17, RBP2, REG3A, REG4, RETSAT, RP11-400G3.5, RP11-407N17.3, SDCBP2, SEC16B, SELENOP, SI, SLC10A2, SLC13A1, SLC13A2, SLC15A1, SLC17A4, SLC1A1, SLC23A1, SLC28A1, SLC2A2, SLC39A5, SLC3A1, SLC46A3, SLC51B, SLC5A1,
SLC5A12, SLC5A9, SLC6A19, SLC7A9, SLC9A3, SOWAHA, SULT1A2, TDP2, TM4SF20, TM6SF2, TMEM176A, TMEM253, TMEM37, TMEM82, TMIGD1, TSPAN8, TUBAL3, UGT1A5, UGT2A3, UGT2B7, UNC5CL, USH1C, VIL1, XPNPEP2, ZG16
